# THAP11 human tf ARCHS4 coexpression

Organism: Homo sapiens
Source: Enrichr library ARCHS4 TFs Coexp
Set type: genes whose expression correlates most with the named gene across public RNA-seq samples
Resource: http://amp.pharm.mssm.edu/archs4

Genes (299):
MBD3L3, PPP4C, ZNF768, EGLN2, IMPDH1, CENPB, RPL7A, RASGRP2, TMEM109, RPS2, PCBP1, TLR5, RP4-631H13.6, CTDNEP1, RP11-1217F2.22, ATP1B3P1, EEF1G, CCND3, TWF2, PPBPP2, RPS7, EIF3B, TMEM140, TALDO1, ARL6IP4,
HNRNPAB, RAVER1, IGHJ2P, FAM162B, NENF, HAUS4, AURKAIP1, ISOC2, TAGLN2, POLD1, PPAN, UBE2M, NOP53, CYBA, MRPS2, ZNF280A, SMARCD2, ZMYND19, CDCA5, FAM174C, PDF, MYBL2, H2AC6, TACC3, EIF3K,
RP11-402P6.15, PPP1R35, RPLP0, KCTD5, IPO4, MRPL12, TAF6, UBE2C, CHERP, GTPBP6, MPG, RPL8, CTB-25J19.1, HNRNPCL2, FOXJ2, RPS28P7, BCAT2, WDR18, RAB5IF, BRPF1, SLC39A3, TRABD, GET3, FGD3, PPP2R5A,
UXS1, KLF16, MBD3L2, RPL36AP15, FAM89A, SHKBP1, RP11-432M8.17, TOMM40, TAS1R1, STX10, FERMT3, GPX1, ATP13A1, BMI1, RP11-108B14.4, RBM42, HEXIM2, PPP6R1, MAJIN, DUT, RPL29, POLR2J4, SRSF9, MAPKAPK3, CDIPT,
CDR2, CSK, ZNF735, RP11-298I3.5, SIPA1, SRSF2, H1-10, TMEM102, RPA1, ALKBH7, SNRPB, ADRM1, UBTF, RP11-335E14.1, RGS10, STK40, AC017080.1, RP11-373E16.1, YBX3, RHOT2, VPS11, SCYL1, PHB2, SLC6A5, CTC-448F2.3,
SIGIRR, MAF1, ARHGEF18, PRAMEF20, CCDC86, DCAF15, KEAP1, VPS51, NR1H2, RAB34, TSEN34, PRELID1, METTL13, RNF167, STOML2, CXXC1, LDLRAP1, C16orf86, RPL35, CNPY3, GATAD2A, RECQL4, NLE1, CCDC85B, RPS2P5,
SIAH1, RGS19, PRCC, RPL23AP93, SART1, ARGFX, FRAT2, YRDC, RP11-218F4.2, LIMD2, STUB1, RNF40, UBL4A, MAP3K7CL, CTA-242H14.1, GRK6, RP11-88I21.1, HHEX, ABHD17A, SNAI1P1, NHERF1, TMEM250, SCAND1, ARMC6, PTPRCAP,
IFRD2, PQBP1, NPM3, AKAP19, PTGES2, CHTF8, RPL12, LEUTX, TPT1, INKA1, ZFP36L2, RPL28, C1QBP, POLR2E, RPL12P13, GNB2, RPL7AP33, RP11-420K10.1, CEP55, UFSP1, PRAMEF18, PRPF31, PTBP1, ARHGAP45, VWA8,
AL162151.3, APH1A, EIF3G, HNRNPCL3, ARF5, SCGB1C2, RNF126, TREML1, RPSA, RPL18, ZSCAN5B, RP11-214N15.5, RPL10A, TRIM28, CSNK1G2, DDX54, EMD, CTDSP1, RP11-269M20.1, RPSAP61, HNRNPCL4, RP11-478C6.4, UBALD1, WDR5, SLC10A3,
E2F4, EIF5A, SERTAD3, CENPA, PRAMEF5, PKN1, KIAA2013, CH507-9B2.5, DUS3L, OXLD1, MZT2B, RPL23AP12, LAMTOR1, S1PR4, FPGS, ZNF679, DDX11L2, FOXR1, HNRNPH3, SLC10A5, TUFM, OAZ1, TRMT2A, RALY, RAB35,
PRAMEF25, BOP1, CCNE1, MRPS34, MRPL4, H2AX, POLRMT, RPS29, ATAD3A, FBXL15, KHDC1P1, PRMT1, PRAMEF22, PRAMEF19, MEPCE, UBXN1, RAB37, CTC-435M10.3, RPL36AL, SF3B4, CDC34, PRAMEF14, RP11-156G14.6, RPL23AP94, NME2,
SZRD1, NELFB, IRF2BP1, CTD-2666L21.3, FHOD1, ZNHIT2, RNPS1, TRIM53AP, MARS2, SLC25A6, SHARPIN, FSCN2, SRM, RP11-554D14.4, C1DP2, IMP3, ADISSP, MID2, AXIN1, RPUSD1, MAZ, PRAMEF9, RPL23AP14, REPIN1
